Organism: Homo sapiens
Source: ChEA3 tissue library, pancreas
Content: genes co-expressed with the factor in samples of this tissue

Co-expressed genes (299):
PGA5, PGA4, NPY1R, APOA2, MC3R, CLDN19, APOC1, APOB, CNTNAP4, APOA4, FABP1, FGA, AMOT, DLL1, TF, AHSG, SERPINC1, SLC22A7, FAM151A, SOAT2, SORD, SLC2A7, SERPINA7, APOM, SMLR1,
DPYS, APOC3, PRTG, APOC4-APOC2, ANGPT2, TMEM215, TMSB15A, UGT2B11, ODC1, SLITRK2, NPY5R, DPP10, MTTP, FGG, LRRTM1, GLUD1, OR4K7P, UNC5C, TRIL, TMEM207, NR6A1, C5, PLA2G12B, OR4E1, RP11-404G16.2,
SLC17A3, ADAMTS19, CRYM, TRIM24, AKR1D1, NREP, LIN28B, TSGA10IP, KLHL13, RP11-304C16.2, UGT3A1, PLAAT5, SLC5A11, F2, CCKBR, EPO, RBP2, FMO1, XKRX, CEBPA, DCC, KRTAP9-9, SLC22A6, TBX22, FAM184A,
TRIM71, HPX, NCAPD2P1, SERINC5, LIN7A, LHFPL1, DCX, VRTN, FGB, FBN3, SLC7A3, APOE, DPP4, COL26A1, OR4K8P, AK4, APOA1, UNC93A, SALL4, TRABD2B, SLC51B, SOX11, GCNT1, GPC2, ELAVL2,
PRODH2, RP11-304C16.3, HYCC1, ASGR2, TMEFF1, SPANXN2, HEPH, H3C6, RCOR2, SP8, NIPSNAP1, TDRD7, MDK, GLYATL1, EGFLAM, FREM2, CBX2, SELENOP, SERPINA12, FAT3, RIPPLY1, B3GALT1, PRKAB2, PTPN5, PLG,
PCDHB5, DIO1, H3C12, SORD2P, ZNF286A, PTPN13, PPP1R3A, COL4A6, H1-5, KIT, C8A, SHF, IPO5P1, RIT2, ABCA1, CTD-2342I9.1, CPN1, OR10AK1P, MMP26, GUCY1A2, ADH5, HNF4A, NLGN4X, ARID3C, P2RY4,
KDM5B, GPC3, FLRT2, EMID1, CBX3P6, TGIF2, ZFP42, PLCL1, MEP1A, TSPAN6, COL21A1, RP11-366M4.14, CRABP1, SESN3, TYRO3, CXXC4, ALDH6A1, H3C8, SOX4, OR2A5, FAM181B, PMEL, HIC2, FREM1, TAL2,
IGLON5, ATOH1, MAGEA5P, ITIH2, TEAD2, ASH2L, TET1, SPMIP5, AC011155.1, FLRT3, KRT8P27, FOLH1B, SULT2A1, ACVR2B, TRPC5, PLPPR1, TAFA4, HAO2, ANGPTL3, GTF2IP4, LAPTM4B, SIM1, HKDC1, MAGEA7P, IGF2BP1,
SALL1, VWCE, ATP6V1G3, RP11-166N6.3, GPR50, LYPD6B, MBL2, IGSF1, GALM, LIN28A, TP53INP1, GREB1, N4BP2, PLSCR5, PRM1, PGM5P4, SLC18A1, SERPINF2, GATA4, WFIKKN1, DDX3P3, PCP4L1, SERPINA11, TIA1, AGXT2,
PRCP, CSMD3, DPY19L3, PURG, FAM162B, SHBG, E2F5, HEY2, AC104131.1, TMTC4, AFF2, BDH2, SERPIND1, ISX, TEX101, H3C7, LL0XNC01-131B10.2, ACSS3, SLCO2B1, LRP1B, HNRNPLL, RP11-299A16.1, ZNF738, SMARCAD1, SALL2,
APOC1P1, HES3, MACROH2A2, H2BC10, H3C15, H3C14, LMX1B, SOX21, SEMA3D, CCDC141, OTX2, PDGFRA, KLK12, ARHGAP42P2, FIGNL2, KCNH7, AMHR2, AGPAT4, IDH1, KALRN, REEP6, VTN, PLEKHA8, GHR, GLDC,
RGS8, PLPPR3, HS3ST5, MARCHF11, DNMT3A, FRAS1, RP11-467M13.2, LHFPL3, PCDHB2, ZNF48, AK4P1, MSANTD3-TMEFF1, RP11-96J15.2, FOXA1, CTA-21C21.1, DRICH1, PARD6G, CARMIL1, USP22, PTN, CECR2, CTNND2, H3C13, SHD

Transcription factor: NEUROG3 (neurogenin 3)
